ZNF175 (zinc finger protein 175)
Homo sapiens, TransmiR v3, ChIP-seq

Level 1: binding at a predicted promoter (11):
- hsa-mir-12136
- hsa-mir-3651
- hsa-mir-3978
- hsa-mir-4750
- hsa-mir-4773-2
- hsa-mir-570
- hsa-mir-652
- hsa-mir-6741
- hsa-mir-6859-1
- hsa-mir-7-3
- hsa-mir-8089

Level 2: binding at a promoter supported by high-throughput data (12):
hsa-mir-1236 hsa-mir-1254-1 hsa-mir-1306 hsa-mir-1914 hsa-mir-21 hsa-mir-340 hsa-mir-3618 hsa-mir-4485 hsa-mir-4738 hsa-mir-647 hsa-mir-6816 hsa-mir-6846
